# abnormal female germ cell morphology

Organism: Mus musculus
Source: Mouse Genome Informatics, Mammalian Phenotype annotations of single-gene genotypes

any structural anomaly female germ cells whether they are undifferentiated or fully differentiated

Genes whose perturbation gives this phenotype (7):
- Casp2 (caspase 2): Casp2<tm1Yuan>/Casp2<tm1Yuan> PMID:9573047
- Fmr1 (fragile X messenger ribonucleoprotein 1): Fmr1<tm1Usdn>/Fmr1<tm1Usdn> PMID:22470123
- Fshr (follicle stimulating hormone receptor): Fshr<tm1Saco>/Fshr<+> PMID:12135868
- Hsf2 (heat shock factor 2): Hsf2<tm1Mmr>/Hsf2<tm1Mmr> PMID:12032072
- Kit (Kit proto-oncogene receptor tyrosine kinase): Kit<tm1Alf>/Kit<tm1Alf> PMID:8898216
- Mcm9 (minichromosome maintenance 9 homologous recombination repair factor): Mcm9<Gt(XG743)Byg>/Mcm9<Gt(XG743)Byg> PMID:21987787
- Wnt4 (WNT family member 4): Wnt4<tm1Amc>/Wnt4<tm1Amc> PMID:9989404

Further genes annotated to more specific terms (140):
- Lin28a (lin-28 homolog A)
- Misfadt (mitochondrial sheath formation associated divergent transcript)
- Peg3 (paternally expressed 3)
- Bcl2 (B cell leukemia/lymphoma 2)
- Cd9 (CD9 antigen)
- Ptgs2 (prostaglandin-endoperoxide synthase 2)
- Trp73 (transformation related protein 73)
- Zc3hc1 (zinc finger, C3HC type 1)
- Zp1 (zona pellucida glycoprotein 1)
- Taf4b (TATA-box binding protein associated factor 4b)
- Zp2 (zona pellucida glycoprotein 2)
- Eef2k (eukaryotic elongation factor-2 kinase)
- Ggt1 (gamma-glutamyltransferase 1)
- 1700028K03Rik (RIKEN cDNA 1700028K03 gene)
- Sycp2l (synaptonemal complex protein 2-like)
- Wdr48 (WD repeat domain 48)
- Sun1 (Sad1 and UNC84 domain containing 1)
- Ddx4 (DEAD box helicase 4)
- Meioc (meiosis specific with coiled-coil domain)
- Npm2 (nucleophosmin/nucleoplasmin 2)
- Zp3 (zona pellucida glycoprotein 3)
- Kdm3b (KDM3B lysine (K)-specific demethylase 3B)
- Syce1 (synaptonemal complex central element protein 1)
- Sohlh1 (spermatogenesis and oogenesis specific basic helix-loop-helix 1)
- Mad2l2 (MAD2 mitotic arrest deficient-like 2)
- Mcm8 (minichromosome maintenance 8 homologous recombination repair factor)
- Cep250 (centrosomal protein 250)
- repro36
- Morc2b (microrchidia 2B)
- Nobox (NOBOX oogenesis homeobox)
- Lfng (LFNG O-fucosylpeptide 3-beta-N-acetylglucosaminyltransferase)
- Mos (Mos proto-oncogene, serine/threonine kinase)
- Elavl2 (ELAV like RNA binding protein 2)
- Ube3a (ubiquitin protein ligase E3A)
- Pabpn1l (poly(A)binding protein nuclear 1-like)
- Zfp296 (zinc finger protein 296)
- Usp1 (ubiquitin specific peptidase 1)
- Tbpl2 (TATA box binding protein like 2)
- at (atrichosis)
- Prdm1 (PR domain containing 1, with ZNF domain)
- Dmc1 (DNA meiotic recombinase 1)
- Atm (ataxia telangiectasia mutated)
- Lhb (luteinizing hormone beta)
- Smarcad1 (SNF2 related chromatin remodeling ATPase with DExD box 1)
- Cep63 (centrosomal protein 63)
- Bmp15 (bone morphogenetic protein 15)
- Rnf111 (ring finger protein 111)
- Zfx (zinc finger protein X-linked)
- Tdrd1 (tudor domain containing 1)
- Patl2 (protein associated with topoisomerase II homolog 2 (yeast))
- Rnf114 (ring finger protein 114)
- Terb1 (telomere repeat binding bouquet formation protein 1)
- Brwd1 (bromodomain and WD repeat domain containing 1)
- Inha (inhibin alpha)
- Lhx8 (LIM homeobox protein 8)
- Tmco1 (transmembrane and coiled-coil domains 1)
- Rad21l (RAD21-like (S. pombe))
- Rec8 (REC8 meiotic recombination protein)
- Terc (telomerase RNA component)
- Cpeb3 (cytoplasmic polyadenylation element binding protein 3)
- Nbn (nibrin)
- Ptger2 (prostaglandin E receptor 2 (subtype EP2))
- Immp2l (IMP2 inner mitochondrial membrane peptidase-like (S. cerevisiae))
- Tex12 (testis expressed 12)
- Ranbp9 (RAN binding protein 9)
- Spo11 (SPO11 initiator of meiotic double stranded breaks)
- Figla (folliculogenesis specific basic helix-loop-helix)
- Sox3 (SRY (sex determining region Y)-box 3)
- Cttn (cortactin)
- Foxo3 (forkhead box O3)
- Nlrp2 (NLR family, pyrin domain containing 2)
- Kif18a (kinesin family member 18A)
- Slx4 (SLX4 structure-specific endonuclease subunit)
- Chd9 (chromodomain helicase DNA binding protein 9)
- Sohlh2 (spermatogenesis and oogenesis specific basic helix-loop-helix 2)
- Lepr (leptin receptor)
- Majin (membrane anchored junction protein)
- Cdk5rap2 (CDK5 regulatory subunit associated protein 2)
- Ythdc2 (YTH domain containing 2)
- Vrk1 (vaccinia related kinase 1)
- Uchl1 (ubiquitin carboxy-terminal hydrolase L1)
- Tgfbr3l (transforming growth factor, beta receptor III-like)
- Ubb (ubiquitin B)
- Prdm9 (PR domain containing 9)
- Ccnb1ip1 (cyclin B1 interacting protein 1)
- Msh5 (mutS homolog 5)
- Pabpc1l (poly(A) binding protein, cytoplasmic 1-like)
- Tet1 (tet methylcytosine dioxygenase 1)
- Fetub (fetuin beta)
- Stag3 (STAG3 cohesin complex component)
- Stra8 (stimulated by retinoic acid gene 8)
- Cdc25b (cell division cycle 25B)
- Irs2 (insulin receptor substrate 2)
- Nlrp4f (NLR family, pyrin domain containing 4F)
- Nemp1 (nuclear envelope integral membrane protein 1)
- Foxc1 (forkhead box C1)
- Adrm1 (adhesion regulating molecule 1 26S proteasome ubiquitin receptor)
- mt-Tk (tRNA lysine, mitochondrial)
- Trim37 (tripartite motif-containing 37)
- Tm9sf5 (transmembrane 9 superfamily member 5)
- Cdk2 (cyclin dependent kinase 2)
- Ccnb3 (cyclin B3)
- Fancc (Fanconi anemia, complementation group C)
- Rspo1 (R-spondin 1)
- Fads2 (fatty acid desaturase 2)
- Trip13 (thyroid hormone receptor interactor 13)
- 4930447C04Rik (RIKEN cDNA 4930447C04 gene)
- Lsm14b (LSM family member 14B)
- Ambp (alpha 1 microglobulin/bikunin precursor)
- Zcwpw1 (zinc finger, CW type with PWWP domain 1)
- Bmi1 (Bmi1 proto-oncogene, polycomb ring finger)
- Nrip1 (nuclear receptor interacting protein 1)
- Rbm46 (RNA binding motif protein 46)
- repro14
- Fmn2 (formin 2)
- Padi6 (peptidyl arginine deiminase, type VI)
- Prr19 (proline rich 19)
- Fbxo43 (F-box protein 43)
- Gpr3 (G-protein coupled receptor 3)
- Nos3 (nitric oxide synthase 3, endothelial cell)
- Meiob (meiosis specific with OB domains)
- Spata22 (spermatogenesis associated 22)
- Mcmdc2 (minichromosome maintenance domain containing 2)
- C1galt1 (core 1 synthase, glycoprotein-N-acetylgalactosamine 3-beta-galactosyltransferase, 1)
- Kitl (kit ligand)
- Cdc20 (cell division cycle 20)
- Hmmr (hyaluronan mediated motility receptor (RHAMM))
- Ankrd31 (ankyrin repeat domain 31)
- Ybx2 (Y box protein 2)
- Pepd (peptidase D)
- Mirc5
- Exosc10 (exosome component 10)
- Wdr62 (WD repeat domain 62)
- Dnd1 (DND microRNA-mediated repression inhibitor 1)
- Sh2b1 (SH2B adaptor protein 1)
- Spdya (speedy/RINGO cell cycle regulator family, member A)
- Scarb1 (scavenger receptor class B, member 1)
- Zcchc8 (zinc finger, CCHC domain containing 8)
- Exo1 (exonuclease 1)
- Atr (ataxia telangiectasia and Rad3 related)

Identifier: MP:0006361
Parent terms: is a abnormal germ cell morphology
Child terms with annotated genes: abnormal oocyte morphology (139); oocyte degeneration (14); abnormal polar body morphology (6)
